increased acetylcholine level
Mus musculus, Mouse Genome Informatics, Mammalian Phenotype annotations of single-gene genotypes

greater than the normal amount of acetylcholine, an ester of acetic acid and choline; acetylcholine is a major neurotransmitter and neuromodulator both in the central and peripheral nervous systems; it also acts as a paracrine signal in various non-neural tissues

Identifier: MP:0030676
Synonyms: increased Ach level
Parent terms: is a increased hormone level; is a abnormal acetylcholine level

Genes whose perturbation gives this phenotype (3):
- Chat (choline O-acetyltransferase): Chat/Slc18a3<tm1.1Vpra>/Chat/Slc18a3<tm1.1Vpra> PMID:19635813; Chat/Slc18a3<tm1.1Vpra>/Chat<+> PMID:19635813
- Cpeb2 (cytoplasmic polyadenylation element binding protein 2): Cpeb2<tm1.2Yshu>/Cpeb2<tm1.2Yshu> PMID:27810937
- Slc18a3 (solute carrier family 18 (vesicular monoamine), member 3): Chat/Slc18a3<tm1.1Vpra>/Chat/Slc18a3<tm1.1Vpra> PMID:19635813; Chat/Slc18a3<tm1.1Vpra>/Slc18a3<+> PMID:19635813
